# COLFORSIN

Organism: Homo sapiens
Source: DGIdb

Targets (8):
- GLP1R (glucagon like peptide 1 receptor): DTC
- HDAC7 (histone deacetylase 7): DTC
- RXFP1 (relaxin family peptide receptor 1): DTC
- NR0B1 (nuclear receptor subfamily 0 group B member 1): DTC
- RXFP2 (relaxin family peptide receptor 2): DTC
- AHR (aryl hydrocarbon receptor): DTC
- AR (androgen receptor): DTC
- NR1I2 (nuclear receptor subfamily 1 group I member 2): PharmGKB
